RNA-templated transcription
Bos taurus, Gene Ontology annotations

The synthesis of an RNA transcript from an RNA template.

Identifier: GO:0001172
Synonyms: transcription, RNA-dependent; transcription, RNA-templated
Parent terms: is a RNA biosynthetic process; part of gene expression
Child terms with annotated genes: siRNA transcription (1)
Aspect: biological process
Evidence codes: IEA electronic annotation

Genes annotated directly (3):
- POLR2A (RNA polymerase II subunit A): involved in, IEA
- POLR2B (RNA polymerase II subunit B): involved in, IEA
- TERT (telomerase reverse transcriptase): involved in, IEA
